Organism: Homo sapiens
Source: Enrichr library DisGeNET
Set type: genes associated with a disease
Resource: https://www.disgenet.org

Genes (48):
- RAP1B (RAP1B, member of RAS oncogene family)
- AQP4 (aquaporin 4)
- GPT (glutamic--pyruvic transaminase)
- ALPL (alkaline phosphatase, biomineralization associated)
- ITGA2B (integrin subunit alpha 2b)
- LMNA (lamin A/C)
- MAP2 (microtubule associated protein 2)
- GATA2 (GATA binding protein 2)
- ACE (angiotensin I converting enzyme)
- SLC23A1 (solute carrier family 23 member 1)
- IL6 (interleukin 6)
- F9 (coagulation factor IX)
- ACVRL1 (activin A receptor like type 1)
- PLAU (plasminogen activator, urokinase)
- F13A1 (coagulation factor XIII A chain)
- GP1BA (glycoprotein Ib platelet subunit alpha)
- F5 (coagulation factor V)
- MMP10 (matrix metallopeptidase 10)
- WAS (WASP actin nucleation promoting factor)
- GDNF (glial cell derived neurotrophic factor)
- CST3 (cystatin C)
- F10 (coagulation factor X)
- F7 (coagulation factor VII)
- VEGFA (vascular endothelial growth factor A)
- TNFRSF13B (TNF receptor superfamily member 13B)
- EPHB4 (EPH receptor B4)
- CYP26C1 (cytochrome P450 family 26 subfamily C member 1)
- ITGB3 (integrin subunit beta 3)
- UBIAD1 (UbiA prenyltransferase domain containing 1)
- F2 (coagulation factor II, thrombin)
- DDC (dopa decarboxylase)
- COX8A (cytochrome c oxidase subunit 8A)
- APOE (apolipoprotein E)
- ATP7A (ATPase copper transporting alpha)
- PRH2 (proline rich protein HaeIII subfamily 2)
- C20orf181 (chromosome 20 putative open reading frame 181)
- GBA1 (glucosylceramidase beta 1)
- PLAT (plasminogen activator, tissue type)
- KRIT1 (KRIT1 ankyrin repeat containing)
- ADA2 (adenosine deaminase 2)
- MMP3 (matrix metallopeptidase 3)
- COL4A2 (collagen type IV alpha 2 chain)
- MPL (MPL proto-oncogene, thrombopoietin receptor)
- HIF1A (hypoxia inducible factor 1 subunit alpha)
- TFPI (tissue factor pathway inhibitor)
- IL1B (interleukin 1 beta)
- TNF (tumor necrosis factor)
- ANGPTL4 (angiopoietin like 4)

Gene list: Intracranial Hemorrhages
